PTBP1 HepG2
Homo sapiens, ENCODE eCLIP, as collected in the RBP Gene Set Collection v1.0

Content: genes whose RNA carries reproducible eCLIP peaks of the protein in the named cell line

Bound RNAs (3051):
A1BG, A1CF, A2M, AACS, AARSD1, AASS, ABAT, ABCA1, ABCA7, ABCB1, ABCB4, ABCC1, ABCC10, ABCC2, ABCC3, ABCC4, ABCC6, ABCD3, ABCE1, ABHD12, ABHD14B, ABHD18, ABHD3, ABI1, ABI2,
ABL1, ABLIM1, ABLIM3, ABTB2, ABTB3, ACACA, ACACB, ACADSB, ACBD6, ACIN1, ACKR2, ACLY, ACOT13, ACOX1, ACOX3, ACP6, ACSF3, ACSL3, ACSL4, ACSL5, ACSM2A, ACSM3, ACSS2, ACSS3, ACTA2,
ACTN1, ACTN4, ACTR3, ACVR1, ACVR2A, ACYP1, ACYP2, ADAMTS6, ADAP1, ADAT2, ADD1, ADD3, ADGRA3, ADGRD1, ADGRF3, ADGRG6, ADGRL2, ADIPOR2, ADK, ADNP2, ADSL, ADSS2, AFDN, AFF1, AFF4,
AFG2A, AFMID, AFP, AGAP1, AGAP3, AGBL3, AGFG2, AGGF1, AGMAT, AGO1, AGO2, AGPAT1, AGPAT3, AGPAT5, AGPS, AGTRAP, AHCYL1, AHCYL2, AHDC1, AHR, AHSA2P, AIG1, AJUBA, AJUBA-DT, AK2,
AK4, AKAP1, AKAP7, AKAP9, AKNAD1, AKR1A1, AKT2, ALB, ALCAM, ALG13, ALG14, ALKBH1, ALMS1, ALOX12P2, ALS2, AMBP, AMDHD2, AMMECR1L, AMN, AMPD3, ANAPC7, ANGEL1, ANKHD1, ANKHD1-EIF4EBP3, ANKMY1,
ANKMY2, ANKRD11, ANKRD12, ANKRD13C, ANKRD13D, ANKRD16, ANKRD17, ANKRD28, ANKS1A, ANO6, ANP32A, ANPEP, ANTXR1, ANXA2, ANXA2R-OT1, ANXA4, ANXA5, ANXA9, AOC3, AOPEP, AOX1, AP1AR, AP1G1, AP2A1, AP2A2,
AP3B1, AP3M1, AP3S2, AP4E1, APAF1, APBB2, APC, APOB, APOC3, APOE, APOH, APOL2, APOLD1, APOOL, APP, APTX, ARAP1, ARB2A, ARF3, ARFGEF1, ARFGEF2, ARFIP1, ARHGAP12, ARHGAP17, ARHGAP18,
ARHGAP26, ARHGAP29, ARHGAP32, ARHGEF1, ARHGEF10L, ARHGEF11, ARHGEF12, ARHGEF2, ARHGEF28, ARHGEF3, ARHGEF7, ARID1A, ARID1B, ARID2, ARID4B, ARIH1, ARIH2, ARL15, ARL5A, ARMC2, ARMC8, ARMH3, ARMH4, ARNT, ARPIN-AP3S2,
ARRB1, ARSB, ARSL, ARVCF, ASAP1, ASAP2, ASB13, ASB3, ASCC2, ASCC3, ASH1L, ASMER1, ASMTL, ASPH, ASPM, ASPSCR1, ASTN2, ASXL1, ASXL2, ATAD2, ATAT1, ATE1, ATF6, ATF6B, ATF7IP2,
ATG13, ATG16L1, ATG2B, ATG4B, ATG5, ATM, ATN1, ATP11A, ATP11C, ATP13A3, ATP1B1, ATP2A1, ATP2C1, ATP5MC2, ATP6V0A1, ATP6V0D1-DT, ATP6V0E1, ATP6V1B2, ATP7B, ATP9A, ATRAID, ATRN, ATRX, ATXN1, ATXN10,
ATXN2, ATXN3, ATXN7, AUH, AVEN, AVL9, B4GALT1, B4GALT5, BABAM2, BACH1, BACH1-IT1, BACH1-IT3, BAIAP2L2, BAZ1B, BAZ2A, BAZ2B, BBIP1, BBOF1, BBS4, BBS9, BBX, BCAN-AS2, BCAR1, BCAS3, BCCIP,
BCKDHB, BCL2L1, BCL2L11, BCL2L2, BCL2L2-PABPN1, BCL6, BCR, BEND7, BICC1, BICD1, BICRA, BIRC2, BIRC6, BKGD, BLOC1S5-TXNDC5, BMI1, BMP2K, BMPR1A, BMPR2, BNIP3L, BOLA3, BORCS8, BORCS8-MEF2B, BPHL, BPIFB2,
BRAF, BRCA1, BRD4, BRD8, BRF1, BRIP1, BRK1, BROX, BRPF3, BRWD3, BSDC1, BTAF1, BTBD19, BTBD7, BTBD9, BTN2A1, BTRC, BUD23, C10orf88, C1GALT1, C1QTNF6, C1RL, C20orf96, C2orf42, C2orf69,
C2orf76, C3, C4BPA, C5, C8A, C8B, C8orf44-SGK3, CAB39, CABIN1, CADM1, CADM4, CALCRL-AS1, CALD1, CAMK2D, CAMK2N1, CAMKMT, CAMSAP1, CAMSAP2, CAMTA2, CAP2, CAPN10, CAPN15, CAPRIN1, CAPZA1, CAPZA2,
CAPZB, CARD10, CARINH, CASC19, CASC9, CASP2, CASP3, CAST, CAVIN2-AS1, CBFA2T2, CBLB, CBR4, CCDC120, CCDC144NL, CCDC144NL-AS1, CCDC15, CCDC162P, CCDC18, CCDC200, CCDC50, CCDC6, CCDC82, CCDC85C, CCDC88A, CCDC9,
CCDC91, CCDC93, CCDC97, CCNB1IP1, CCNY, CCNYL1, CCT3, CCT6A3P, CD2AP, CD46, CD99, CD99P1, CDAN1, CDC16, CDC23, CDC25C, CDC27, CDC42EP4, CDC42SE2, CDC5L, CDC7, CDC73, CDCA2, CDH1, CDHR3,
CDIN1, CDK12, CDK16, CDK17, CDK19, CDK4, CDK5RAP1, CDK5RAP2, CDK6, CDK8, CDKAL1, CDKL5, CDKN1A, CDON, CDRT4, CDYL, CEACAM19, CELF1, CELF6, CELSR2, CEMIP, CEMIP2, CENPE, CENPI, CENPK,
CENPM, CEP112, CEP126, CEP192, CEP250, CEP295, CEP350, CEP43, CEP63, CEP83, CEPT1, CERK, CERS4, CERS6, CERT1, CES1, CFAP298, CFAP298-TCP10L, CFAP44, CFB, CFDP1, CFI, CGGBP1, CGNL1, CHCHD3,
CHCHD6, CHD1L, CHD3, CHD6, CHD7, CHD8, CHD9, CHDH, CHEK2, CHFR, CHIC2, CHMP4B, CHN2, CHP1, CHPT1, CHST15, CHSY1, CHTOP, CHURC1, CHURC1-FNTB, CIAO2A, CIC, CIRSR, CIT, CKAP2,
CLASP1, CLASP2, CLASRP, CLCC1, CLCN3, CLDN14, CLDN15, CLEC2D, CLHC1, CLIC1, CLIC4, CLMN, CLNS1A, CLOCK, CLPX, CLSTN1, CLSTN3, CLTCL1, CLU, CLYBL, CMIP, CMPK1, CMSS1, CMTR1, CNKSR3,
CNOT1, CNOT2, CNOT3, CNOT4, CNOT6, CNOT6L, CNOT7, CNOT9, CNPPD1, CNTROB, COA1, COBLL1, COG2, COG5, COG6, COL16A1, COL18A1, COL27A1, COL4A5, COLCA1, COMMD1, COMMD3-BMI1, COP1, COPA, COPB2,
COPB2-DT, COPS7B, COPS8, COQ10B, COQ8A, COX11, COX15, COX19, COX20, COX6B1, COX6C, CP, CPD, CPE, CPEB3, CPED1, CPNE3, CPPED1, CPQ, CPSF6, CPT1A, CRACD, CRAMP1, CRCP, CREB3L2,
CREBBP, CREBRF, CRIM1, CRIPT, CRK, CRKL, CRLS1, CROCCP2, CROCCP3, CRTAP, CRTC2, CRY1, CRYBB2P1, CRYL1, CRYZ, CRYZL2P-SEC16B, CSAD, CSE1L, CSNK2A1, CSTPP1, CTBP1, CTDNEP1, CTDSP1, CTDSP2, CTDSPL,
CTDSPL2, CTIF, CTNNA1, CTNNB1, CTNNBL1, CTNND1, CTPS2, CUL3, CUL4B, CUL7, CUTC, CUX1, CWC22, CWC27, CWF19L1, CYP4F11, CYP4F3, CYP51A1, CYRIB, CYTH1, D2HGDH, DAB2IP, DAPK1, DAXX, DAZAP1,
DBF4, DBH-AS1, DBN1, DBNL, DCAF17, DCAF5, DCAF6, DCAF8, DCBLD2, DCDC2, DCP1B, DCTN1, DDAH1, DDB2, DDX10, DDX11, DDX18, DDX19B, DDX42, DDX46, DDX47, DDX50, DECR1, DECR2, DENND1A,
DENND4A, DENND5A, DENND5B, DENR, DEPDC1B, DEPDC4, DFFB, DGAT2, DGCR2, DGCR8, DGKD, DGLUCY, DHCR24, DHRS2, DHRSX, DHX35, DHX9, DIAPH1, DIAPH2, DIAPH3, DICER1, DIDO1, DIP2A, DIP2B, DIPK1A,
DIRC3, DIS3L2, DISC1, DISC1FP1, DISP1, DLC1, DLEU1, DLEU2, DLG1, DLG3, DLG4, DLG5, DLGAP4, DLGAP4-AS1, DLX6, DLX6-AS1, DMD, DMTF1, DMTN, DMXL1, DMXL2, DNAAF9, DNAH14, DNAJB4, DNAJC21,
DNAJC25, DNAJC25-GNG10, DNAJC3, DNHD1, DNM1L, DNM2, DOCK1, DOCK4, DOCK5, DOCK6, DOCK7, DOK6, DOT1L, DPAGT1, DPF2, DPH5-DT, DPH6, DPP4, DPP8, DPY19L1, DPY19L3-DT, DPY30, DPYSL2, DRD4, DSCAML1,
DSE, DST, DTD1, DTNA, DUSP16, DUSP7, DVL3, DYNC1LI2, DYRK1A, DYSF, DZIP1, DZIP3, E2F3, E2F5, E2F7, EBLN3P, ECE1, ECHDC1, ECPAS, ECT2, EDA, EDEM1, EEA1, EEF1AKMT3, EEF1E1,
EEF1E1-BLOC1S5, EEFSEC, EEPD1, EFCAB11, EFCAB13-DT, EFHC1, EFNA4, EFNA4-EFNA3, EFR3A, EFTUD2, EGFR, EGLN1, EHBP1, EHMT1, EHMT2, EIF1AX, EIF2B3, EIF2S1, EIF3A, EIF3E, EIF3H, EIF4EBP2, EIF4G2, EIF4G3, EIF4H,
EIF5A, EIPR1, ELAPOR2, ELF1, ELF2, ELK4, ELL2, ELMOD2, ELOC, ELOVL2, ELOVL6, ELP1, ELP2, ELP3, ELP4, EMC1, EML4, EML6, EMSY, ENAH, ENO1, ENO2, ENO3, ENOSF1, ENPP1,
ENPP3, ENSA, ENTPD1-AS1, ENTPD6, ENTPD7, EOLA2-DT, EPB41, EPB41L1, EPB41L2, EPB41L5, EPC1, EPC2, EPDR1, EPHA2, EPHX2, EPS15, EPS15L1, EPS8, ERBIN, ERC1, ERCC8, ERF, ERG28, ERGIC1, ERI1,
ERI3, ERICH1, ERO1A, ERP44, ESF1, ESYT2, ETS2-AS1, ETV5, ETV6, EVA1A, EVA1A-AS, EVC, EVI5, EVL, EXOC3L4, EXOC4, EXOC6, EXOC6B, EXOC7, EXT1, EXT2, EYA3, EZH2, FADS2, FAF1,
FAF2, FAM117B, FAM120A, FAM120C, FAM135A, FAM13A, FAM13A-AS1, FAM13B, FAM156A, FAM168A, FAM169A, FAM184A, FAM193A, FAM20C, FAM228B, FAM234B, FANCI, FANCL, FARP1, FARS2, FARSB, FASTKD4, FASTKD5, FAT1, FBH1,
FBXL17, FBXL2, FBXL20, FBXO17, FBXO36, FBXO41, FBXO5, FBXO7, FBXW11, FBXW2, FBXW4, FBXW7, FCGRT, FCHO2, FCHSD2, FEM1C, FER, FERMT2, FEZ2, FGA, FGGY, FGL1, FHIT, FHL2, FIGN,
FIP1L1, FIRRM, FKBP5, FKBP9, FLJ46284, FLOT1, FLOT2, FLVCR1, FMNL2, FMO5, FMR1, FN1, FNBP1L, FNDC3A, FNDC3B, FNIP1, FNIP2, FNTB, FOCAD, FOXJ3, FOXK1, FOXN2, FOXN3, FOXO1, FOXO3,
FOXP1, FOXP4, FOXP4-AS1, FRAS1, FREM1, FRK, FRMD3, FRRS1, FRY, FSBP, FSD1L, FST, FTO, FTX, FUBP3, FUCA2, FUT8, FXR1, FXYD1, G2E3, GAB1, GAB2, GABPB1, GABPB1-IT1, GABRE,
GAK, GALM, GALNT11, GALNT3, GAN, GANAB, GAR1, GARNL3, GARRE1, GARS1-DT, GAS2, GAS2L3, GAS5, GASK1B, GATAD1, GATAD2A, GATAD2B, GBE1, GBF1, GCDH, GCFC2, GCKR, GCLC, GCNT2, GDPD5,
GET4, GFPT1, GGCX, GGT1, GHRLOS, GID8, GIGYF2, GINS2, GIPC2, GK, GLB1, GLDC, GLG1, GLO1, GLRX, GLRX3, GLTP, GLUD1, GMDS, GMDS-DT, GMPPA, GNA12, GNAI3, GNAQ, GNB1,
GNB5, GNG4, GNG7, GNPAT, GOLGA6L9-OT1, GOPC, GORAB, GOSR1, GOSR2, GOT1, GPAM, GPAT4, GPATCH2, GPATCH2L, GPATCH8, GPBP1, GPC3, GPC6, GPHN, GPHRB, GPR35, GPR75, GPRC5D-AS1, GRB14, GRB2,
GRB7, GREB1, GRIN2A, GRIPAP1, GRK3, GRK5, GRWD1, GSAP, GSE1, GSEC, GSK3B, GSN, GSPT1, GSR, GSTA4, GTF2A1, GTF2E2, GTF2F2, GTF2H4, GTF2I, GTF2IRD1, GTF3C1, GTF3C2, GTPBP10, GVQW3,
GXYLT1, GXYLT2, H1-2, HABP4, HACD2, HACE1, HACL2, HADH, HADHB, HAL, HAPSTR1, HAUS3, HAUS4, HAVCR1, HBS1L, HCG18, HDAC4, HDAC6, HDAC8, HDIP1, HDLBP, HECTD1, HEG1, HELLS, HELZ,
HERC3, HERC4, HERPUD2, HGD, HIBADH, HIBCH, HIF1A, HIP1, HIPK2, HIPK3, HISLA, HIVEP1, HIVEP2, HLCS, HLF, HM13, HMBOX1, HMG20A, HMGA2, HMGCS1, HMGXB4, HNF4A, HNF4G, HNMT, HNRNPK,
HNRNPM, HNRNPR, HOMER2, HOMEZ, HOOK3, HPCAL1, HPN, HPRT1, HS2ST1, HS3ST3B1, HS3ST5, HS6ST1, HSD17B12, HSD17B2, HSD17B4, HSDL2, HSDL2-AS1, HSF2, HSPG2, HSPH1, HUS1, HUWE1, HYCC2, IARS1, IBTK,
ICE2, IDH3B, IFFO1, IFFO2, IFT122, IFT172, IFT81, IGF1R, IGF2, IGF2BP1, IGF2BP2, IGF2BP3, IGF2R, IGSF23, IL1RAP, IL20RB, IL4I1, IL6ST, ILRUN, IMMP1L, IMMP2L, IMMT, IMPA2, INO80, INPP1,
INPP4A, INPP5D, INS-IGF2, INSR, INTS11, INTS13, INTS14, INTS6, INVS, IPO11, IPO7, IQCB1, IQGAP2, IQSEC1, IREB2, IRF2, IRS1, ISOC1, ITCH, ITFG1, ITFG2, ITGA2, ITGAV, ITGB1, ITGB1BP2,
ITGB2, ITIH2, ITIH3, ITPR1, ITPR2, ITPRID2, ITSN1, IWS1, JADE3, JAK1, JARID2, JMJD1C, JUP, KALRN, KANK1, KANSL1, KANSL3, KAT6A, KAT6B, KAT8, KATNIP, KCMF1, KCNC3, KCNQ1OT1, KCTD10,
KCTD3, KCTD9, KDELR1, KDM1A, KDM3A, KDM4B, KDM4C, KDM5A, KDM5B, KDM6A, KDM6B, KDM7A-DT, KDSR, KIAA0232, KIAA0586, KIAA0753, KIAA1217, KIAA1328, KIAA1671, KIAA1958, KIAA2013, KICS2, KIDINS220, KIF16B, KIF1B,
KIF1C, KIF20B, KIF21A, KIF3C, KIFAP3, KIFC3, KIZ, KLC1, KLC4, KLHDC10, KLHDC4, KLHL14, KLHL18, KLHL22, KLHL24, KLHL26, KMT2A, KMT2C, KMT2D, KMT2E, KMT5B, KPNA1, KPNA4, KPNA5, KRIT1,
KRR1, KRTAP5-AS1, KSR1, KTN1, KXD1, KYAT3, KYNU, L3MBTL1, L3MBTL4, LAMA5, LAMC1, LAMP2, LAMTOR1, LANCL1, LARGE1, LARP1B, LARP4, LARP4B, LARS2, LAS1L, LASP1, LATS1, LATS2, LCLAT1, LCMT1,
LCOR, LCORL, LDAH, LDLRAD4, LEMD3, LENG8, LEO1, LGR4, LGR5, LIF, LIG1, LIMS1, LIN28B, LIN54, LINC-PINT, LINC00261, LINC00355, LINC00511, LINC00562, LINC00852, LINC00907, LINC01091, LINC01169, LINC01176, LINC01226,
LINC01278, LINC01376, LINC01399, LINC01572, LINC02008, LINC02139, LINC02365, LINC02428, LINC02476, LINC02542, LINC02604, LINC02605, LINC02728, LINC02877, LINC02882, LINC02937, LINC03006, LINC03009, LINC03107, LINC03124, LIPA, LITAF, LMBR1, LMCD1-AS1, LMNA,
LMO7, LNCAROD, LNP1, LNPEP, LNPK, LNX2, LONP1, LONP2, LONRF3, LPCAT1, LPCAT2, LPGAT1, LPIN1, LPIN2, LPP, LRBA, LRIF1, LRIG1, LRIG2, LRMDA, LRP1, LRP11, LRP6, LRP8, LRPPRC,
LRRC1, LRRC41, LRRC58, LRRC61, LRRC8B, LRRC8D, LRRFIP1, LRRFIP2, LRRTM4, LSM1, LSM14A, LSM5, LTB4R2, LTN1, LTO1, LURAP1L, LYPLA1, LYPLAL1, LYRM4, MACF1, MACROD1, MAD1L1, MAEA, MAFK, MAGI1,
MAGI1-IT1, MAGI2, MAGI3, MAHAC, MALRD1, MALT1, MAMDC2-AS1, MAML1, MAML2, MAN1A1, MAN2A1, MANBA, MAP3K1, MAP3K15, MAP3K2, MAP3K4, MAP4, MAP4K3, MAP4K3-DT, MAP4K4, MAPK1, MAPK14, MAPK6, MAPK8, MAPKAPK5,
MARCHF5, MARCHF6, MARCHF8, MARF1, MARK2, MARK3, MASP1, MAST2, MATR3, MAU2, MAVS, MBD2, MBD3, MBD5, MBD6, MBNL1, MBNL2, MBNL3, MBTPS2, MCCC2, MCF2L, MCM3AP, MCMBP, MCPH1, MCTS2,
MDM2, MECP2, MED1, MED12, MED13, MED13L, MED14, MED15, MED22, MED24, MED27, MED29, MED6, MEF2B, MEF2D, MEGF8, MEIS2, MELK, MEMO1, MERTK, METAP1, METAP1D, METTL15, METTL17, METTL21A,
METTL25, METTL25B, METTL9, MEX3A, MFSD11, MFSD8, MGA, MGAT4A, MGAT5, MGMT, MGRN1, MGST2, MIA2, MIA3, MIB1, MICA, MICAL3, MICU3, MIDN, MIER1, MIER3, MINDY2, MINK1, MINPP1, MIPEP,
MIPOL1, MIR194-2HG, MIR34AHG, MIR3609, MIR4435-2HG, MIR4713HG, MIR497HG, MIR647, MIR924HG, MISO1, MITA1, MKLN1, MLKL, MLLT10, MLLT3, MLXIPL, MMADHC-DT, MMS22L, MNAT1, MND1, MNX1, MON2, MORC4, MPDZ, MPHOSPH10,
MPHOSPH9, MPST, MPV17, MPZL1, MRE11, MREG, MROH1, MRPL33, MRPL37, MRPL42, MRPL45, MRPS15, MRPS21, MRPS28, MRTFA, MRTFB, MSANTD2, MSH2, MSH3, MSI2, MSL3, MTA2, MTA3, MTAP, MTCL2,
MTERF1, MTFR1L, MTG1, MTHFD1L, MTM1, MTMR2, MTMR6, MTSS1, MTSS2, MTUS1, MTX2, MUC20-OT1, MVK, MXD1, MXI1, MYADM, MYCBP2, MYH10, MYH9, MYL6, MYL6B, MYLK, MYLK-AS1, MYO10, MYO18A,
MYO19, MYO1B, MYO1D, MYO5B, MYO5C, MZF1, N4BP1, NAA15, NAA25, NAA38, NAA50, NAB1, NACA, NACC2, NADK2, NAGK, NAMPT, NAP1L1, NAPB, NARS2, NAV2, NBAS, NBEAP2, NBN, NBPF1,
NBPF12, NBR2, NCAPD2, NCK1, NCK2, NCKAP1, NCOA2, NCOA3, NCOA6, NCOA7, NCOR1, NCOR2, NCR3LG1, NCSTN, NDEL1, NDRG1, NDRG2, NDST1, NDUFA10, NDUFA3, NDUFA9, NDUFAF2, NDUFB8, NDUFS1, NDUFS4,
NEAT1, NECAB3, NECTIN2, NEDD4L, NEDD8, NEDD8-MDP1, NEDD9, NEK1, NEK3, NEMP1, NEU4, NF1, NF2, NFAT5, NFATC2, NFATC2IP, NFATC3, NFE2L2, NFIA, NFIB, NFIC, NFIX, NFKB1, NFKBIZ, NFU1,
NFX1, NFXL1, NGDN, NGEF, NGRN, NHLRC2, NHLRC3, NHSL1, NID1, NIPBL, NIPSNAP2, NKAPP1, NKD1, NKTR, NLGN4Y, NLK, NME4, NMT2, NNT-AS1, NOAZFP, NOL10, NOL4L, NOL8, NOS1AP, NPAS2,
NPC1L1, NPEPL1, NPIPA1, NPLOC4, NPSR1-AS1, NPTN, NPTN-IT1, NR1H3, NR1H4, NR2C1, NR2F1, NR2F2, NR3C1, NR5A1, NR6A1, NRAS, NRF1, NRIP1, NRP1, NSD2, NSDHL, NSFL1C, NSMCE2, NSRP1, NT5C2,
NT5DC1, NTAQ1, NUBPL, NUCB2, NUDT3, NUDT9, NUFIP1, NUFIP2, NUMA1, NUP153, NUP160, NUP214, NUP54, NUP62, NUP93, NUS1, NUTM2B-AS1, NXF1, NXN, NXPE3, OARD1, OCRL, ODR4, OGFOD1, OGT,
OLA1, OLMALINC, ONECUT1, ONECUT2, OPA1, OPHN1, OPN3, ORC2, ORC4, ORC5, ORC6, ORMDL1, OSBPL10, OSBPL2, OSBPL3, OSBPL9, OSER1, OTUB1, OTUD5, P4HA1, P4HA2, P4HB, PABIR1, PABIR2, PABPC1L,
PACRGL, PACS1, PACSIN2, PAFAH1B1, PAH, PAK2, PALMD, PAM, PAN3, PANK1, PANK2, PANK3, PAPOLA, PAQR8, PARAIL, PARD3, PARG, PARN, PARP11, PBRM1, PBX2, PC, PCBP1-AS1, PCBP4, PCCA,
PCCB, PCGF2, PCGF3, PCGF5, PCK2, PCM1, PCMTD1, PCNX1, PCSK6, PCSK9, PCYT1A, PDCD6, PDCD6-AHRR, PDCD6IP, PDE12, PDE3B, PDE4D, PDE8A, PDGFC, PDHX, PDIA5, PDIA6, PDK1, PDLIM5, PDLIM7,
PDP2, PDPR, PDPR2P, PDS5A, PDS5B, PDSS1, PDSS2, PDZD8, PDZK1, PEAK1, PECR, PEG10, PEPD, PER2, PEX11B, PEX13, PEX14, PFKFB1, PFKFB3, PFKFB4, PFN1, PGAP1, PGAP2, PGBD1, PGPEP1,
PGRMC1, PGRMC2, PHACTR2, PHACTR4, PHB2, PHC2, PHC3, PHF14, PHF20, PHF20L1, PHF21A, PHF3, PHF8, PHIP, PHKB, PHLDB1, PHLDB2, PHLDB3, PHLPP1, PHRF1, PHYHIPL, PHYKPL, PI4K2A, PI4K2B, PIAS1,
PICALM, PIEZO2, PIGG, PIGL, PIGT, PIGU, PIGZ, PIH1D1, PIK3C2A, PIK3C3, PIK3CA, PIK3CB, PIK3R1, PIK3R2, PIP5K1A, PIP5K1B, PITPNB, PITPNC1, PJA2, PKD1P3, PKIG, PKM, PKN1, PKN2, PKP4,
PLAGL2, PLBD2, PLCB1, PLCG1, PLD1, PLD5P1, PLEKHA2, PLEKHA5, PLEKHA6, PLEKHA7, PLEKHG3, PLK4, PLOD1, PLOD2, PLPP3, PLPPR1, PLRG1, PLXDC2, PLXNB1, PLXND1, PMS1, PNISR, PNPLA3, POFUT1, POFUT3,
POLA1, POLB, POLE3, POLG, POLGARF, POLH, POLN, POLQ, POLR2A, POLR2B, POLR2J4, POLR3A, PON2, PON3, POP1, POU2F1, PPA2, PPARA, PPARD, PPARG, PPARGC1A, PPCDC, PPFIA1, PPFIBP1, PPFIBP2,
PPIG, PPIH, PPIL4, PPIP5K2, PPL, PPM1B, PPM1G, PPM1H, PPME1, PPP1R10, PPP1R12B, PPP1R12C, PPP1R13B, PPP1R21, PPP1R3E, PPP1R3F, PPP1R8, PPP1R9A, PPP2R1B, PPP2R3C, PPP2R5E, PPP3CA, PPP3CB, PPP3CC, PPP4R1,
PPP6R2, PPP6R3, PPWD1, PRAG1, PRDM10, PRDM2, PRDX6, PRELID2, PREP, PRH1, PRKACB, PRKAR1B, PRKCA, PRKCZ, PRKD3, PRKDC, PRKRIP1, PRKY, PRMT3, PRMT5, PROC, PRODH2, PRORP, PROSER1, PROX1,
PROX1-AS1, PRP4K, PRPF39, PRPF4, PRPSAP1, PRR15-DT, PRR4, PRRC1, PRRC2A, PRRC2B, PRRC2C, PRTG, PSD3, PSMA1, PSMA3, PSMA3-AS1, PSMA4, PSMD1, PSMD11, PSMD5, PSMD6, PSME3, PSME3IP1, PSME4, PTBP1,
PTBP2, PTBP3, PTCD3, PTCH1, PTCHD4, PTDSS1, PTEN, PTER, PTGES3L-AARSD1, PTGR3, PTK2, PTK2B, PTK7, PTP4A1, PTP4A3, PTPN12, PTPN14, PTPN18, PTPN2, PTPN23, PTPN4, PTPRA, PTPRF, PTPRG, PTPRH,
PTPRK, PTPRM, PTPRN2, PTPRS, PTRH2, PUM1, PUM2, PUM3, PUS10, PVT1, PXMP2, PXN, QKI, QSER1, QTGAL, QTMAN, R3HDM1, R3HDM2, RAB10, RAB11B-AS1, RAB11FIP3, RAB18, RAB1A, RAB27A, RAB28,
RAB2A, RAB30, RAB3GAP1, RAB4A, RAB5A, RAB5B, RAB5C, RAB6A, RAB7A, RAB8B, RABEP1, RABEPK, RABGAP1, RABGAP1L, RABGEF1, RABGEF1P1, RABL6, RAD18, RAD23B, RAD51B, RAD51D, RAD54B, RAD54L, RAI14, RALA,
RALGAPA1, RALGAPA2, RALGAPB, RALGPS1, RALGPS2, RALY, RANBP9, RAP1A, RAP1GAP, RAP1GAP2, RAP2C, RAPGEF1, RAPGEF2, RAPGEF5, RAPGEF6, RAPH1, RARS2, RASA1, RASAL2, RASGRF2, RASSF3, RB1, RB1CC1, RBAK-RBAKDN, RBBP4,
RBBP6, RBCK1, RBFOX2, RBM10, RBM14-RBM4, RBM19, RBM26, RBM27, RBM28, RBM3, RBM34, RBM4, RBM41, RBM4B, RBM6, RBMS1, RBPJ, RBPMS, RC3H1, RC3H2, RCL1, RCN3, RCOR1, RCOR3, REEP3,
REEP5, REL, RELCH, RELN, REPS1, RERE, RETREG2, REV1, REV3L, RFC3, RFFL, RFWD3, RFX3, RFX5, RFX7, RGP1, RGS3, RHEB, RHOXF1, RHPN2, RICTOR, RIF1, RILPL1, RIMOC1, RIN2,
RING1, RIOK3, RIPK1, RNA5-8SP6, RNASEH1-DT, RNASEH2B, RNF111, RNF114, RNF121, RNF128, RNF13, RNF144A, RNF145, RNF149, RNF169, RNF185, RNF19A, RNF213, RNF213-AS1, RNF216, RNF220, RNF38, RNF41, RNF43, RNF8,
RNGTT, RNU2-2, RNU2-61P, RNU6-9, RO60, ROBO1, ROCK1, ROCK2, ROGDI, RORA, RPAP2, RPAP3, RPE, RPH3AL, RPL37A, RPL4, RPN2, RPRD1B, RPRD2, RPS10-NUDT3, RPS4Y1, RPS6KA2, RPS6KA3, RPS6KC1, RPTOR,
RRAS2, RRBP1, RRM2, RSF1, RSKR, RSPRY1, RSRC1, RTF1, RTKN, RTKN2, RTN4RL2, RTTN, RUFY3, RUNX1, RUSF1, RWDD1, RXRA, SAMD1, SAMD4A, SAMD4B, SAMD5, SAMHD1, SAMM50, SAMTOR, SAP130,
SAR1A, SARDH, SARNP, SARS2, SASH1, SBF2, SBNO1, SBNO2, SCAF11, SCAF8, SCAI, SCAMP1, SCAMP2, SCAPER, SCARB1, SCARNA1, SCARNA10, SCARNA12, SCARNA13, SCARNA14, SCARNA15, SCARNA16, SCARNA17, SCARNA2, SCARNA21,
SCARNA22, SCARNA5, SCARNA6, SCARNA7, SCARNA9, SCCPDH, SCD, SCFD1, SCFD2, SCMH1, SCMH1-DT, SCML1, SCN1A, SCN9A, SCRN1, SDC2, SDCBP2-AS1, SDCCAG8, SDK1, SEC13, SEC14L1, SEC16B, SEC22A, SEC23A, SEC23IP,
SEC31A, SEC61B, SEL1L, SELENOF, SELENOI, SELENOP, SEMA4G, SEMA6A-AS1, SENP6, SENP7, SEPSECS-DT, SEPTIN10, SEPTIN2, SEPTIN7, SEPTIN8, SEPTIN9, SERGEF, SERINC2, SERINC5, SERPINA3, SERPINA5, SESN1, SESTD1, SETBP1, SETD1A,
SETD2, SETD3, SETD5, SETDB2, SETX, SF1, SF3B3, SFT2D2, SFXN5, SGCE, SGK2, SGK3, SGMS1, SGPL1, SGTB, SH3BP4, SH3D19, SH3GL1, SH3PXD2A, SH3PXD2B, SH3RF2, SHANK2, SHLD1, SHPK, SHPRH,
SHQ1, SHTN1, SIAE, SIK2, SIK3, SIL1, SINHCAF, SIPA1L1, SIRAL2, SIRT5, SIRT6, SKA2, SKAP2, SKI, SLC10A7, SLC11A2, SLC12A4, SLC12A6, SLC12A7, SLC13A3, SLC13A5, SLC16A1, SLC16A1-AS1, SLC16A10, SLC16A3,
SLC17A1, SLC17A9, SLC18B1, SLC20A2, SLC22A23, SLC22A3, SLC23A2, SLC25A13, SLC25A16, SLC25A17, SLC25A21, SLC25A26, SLC25A3, SLC25A30, SLC25A33, SLC25A36, SLC25A44, SLC25A46, SLC28A1, SLC29A3, SLC2A13, SLC2A14, SLC2A4RG, SLC2A9, SLC30A10,
SLC30A5, SLC30A6, SLC30A7, SLC35A1, SLC35B1, SLC35F5, SLC35G2, SLC38A1, SLC38A10, SLC38A11, SLC38A4-AS1, SLC38A5, SLC38A9, SLC39A11, SLC39A14, SLC39A9, SLC43A1, SLC44A3-AS1, SLC44A5, SLC4A1AP, SLC4A2, SLC4A7, SLC5A9, SLC66A1, SLC66A2,
SLC6A11, SLC71A1, SLC7A1, SLC7A11, SLC7A2, SLC7A6, SLC9B2, SLC9D1, SLF2, SLX4IP, SMAD2, SMAD3, SMAD3-DT, SMAD4, SMAP1, SMARCA1, SMARCB1, SMARCC1, SMARCE1, SMC5, SMC6, SMCHD1, SMG6, SMG7, SMIM3,
SMOC1, SMS, SMURF1, SMURF2P1, SMYD2, SMYD3, SMYD5, SNAI3-AS1, SNAP25-AS1, SND1, SNHG10, SNHG14, SNHG20, SNHG21, SNHG22, SNHG4, SNORA11B, SNORA11F, SNORA12, SNORA23, SNORA53, SNORA74A, SNORA74B, SNORA79, SNORA79B,
SNORD111, SNORD3B-1, SNORD89, SNORD9, SNORD97, SNRK, SNRNP27, SNRPG, SNTB1, SNTB2, SNX13, SNX14, SNX16, SNX2, SNX27, SNX29, SNX33, SNX4, SNX7, SNX8, SNX9, SOCS6, SOCS7, SOD2, SORBS1,
SORBS2, SORD, SORL1, SORT1, SOS1, SOS2, SOX13, SOX5, SPAG16, SPAG9, SPATA18, SPATS2L, SPCS2, SPECC1L, SPECC1L-ADORA2A, SPG21, SPICE1-CFAP44, SPIDR, SPIN1, SPIRE1, SPIRE2, SPOP, SPOPL-DT, SPPL2A, SPPL2B,
SPPL3, SPRY4-AS1, SPTBN1, SPTLC1, SPTLC3, SRBD1, SRC, SRCAP, SRCIN1, SRGAP2C, SRGAP3, SRP54, SRP72, SRP9, SRPK1, SRPK2, SRPX2, SRRM2, SRRM3, SRRT, SSBP1, SSR1, SSUH2, ST3GAL1, ST3GAL2,
ST3GAL3, ST3GAL4, ST3GAL6, ST6GAL1, ST6GALNAC6, ST7, ST7-OT4, STAG1, STAG3L2, STAG3L5P-PVRIG2P-PILRB, STAM, STARD13, STARD3NL, STARD7-AS1, STAT2, STAT6, STAU2, STIM1, STK24, STK3, STK35, STK39, STMN3, STOM, STRADB,
STRBP, STRIP2, STRN, STRN3, STRN4, STT3A, STT3B, STX16-NPEPL1, STX18-AS1, STX8, STXBP2, STXBP4, STXBP5, STXBP6, SUCLA2, SUCLG1, SUCLG2, SUCLG2-DT, SUCO, SUGCT, SUGP2, SUGT1P3, SULT1C2, SUMF1, SUN1,
SUPT20H, SUPT3H, SUPT6H, SUPT7L, SUPV3L1, SUSD1, SUV39H2, SVIL, SVIL-AS1, SYAP1, SYBU, SYN3, SYNE3, SYNE4, SYNGAP1, SYNJ2, SYT7, SZRD1, TAB2, TAF1, TAF3, TAMM41, TANGO6, TAOK1, TAOK2,
TAOK3, TAP1, TARBP1, TAS2R14, TAS2R3, TASOR, TASOR2, TASP1, TATDN2, TAX1BP1, TBC1D15, TBC1D16, TBC1D4, TBC1D5, TBC1D8, TBC1D8B, TBC1D9, TBCA, TBCD, TBCK, TBL1X, TBL1XR1, TBX19, TBXAS1, TCAF1,
TCEA1, TCERG1, TCF12, TCF20, TCF7L2, TCFL5, TCP1, TDP1, TDP2, TEAD1, TEAD2, TEAD3, TEAD4, TECPR2, TENT2, TENT4B, TERC, TET1, TET2, TET3, TEX261, TF, TFB2M, TFPI, TFR2,
TGFA, TGFBR2, TGFBR3, TGIF2, TGIF2-RAB5IF, TGOLN2, THADA, THEM4, THEM6, THOC2, THRAP3, THRB, TIA1, TIAL1, TIAM2, TIGD4, TIMCC, TIMM10B, TIMP3, TINAGL1, TIPIN, TJP2, TKT, TLCD4, TLCD4-RWDD3,
TLE1, TLK1, TLK2, TLN1, TM2D1, TM2D3, TM9SF1, TM9SF4, TMBIM1, TMCC1, TMED10, TMED3, TMEM109, TMEM117, TMEM120B, TMEM123, TMEM131, TMEM135, TMEM138, TMEM144, TMEM14B, TMEM161A, TMEM161B-DT, TMEM165, TMEM181,
TMEM198, TMEM198B, TMEM243, TMEM245, TMEM263, TMEM39A, TMEM43, TMEM45A, TMEM45B, TMEM51, TMEM63B, TMEM72-AS1, TMEM87A, TMEM91, TMEM94, TMLHE, TMOD3, TMPRSS6, TMX3, TNFRSF10B, TNFRSF21, TNIP1, TNKS, TNPO3, TNRC18,
TNRC6A, TNRC6B, TNRC6C, TNS1, TNS3, TNXB, TOGARAM1, TOM1L1, TOMM20, TOP1, TOP2A, TOPBP1, TOX3, TP53INP1, TP53INP2, TPCN2, TPD52, TPM1, TPM3, TPP1, TPP2, TPST2, TPT1-AS1, TRA2A, TRA2B,
TRAK1, TRAM1, TRAM2, TRAPPC6B, TRAPPC8, TRAPPC9, TRIM24, TRIM25, TRIM29, TRIM33, TRIM39, TRIM39-RPP21, TRIM44, TRIM66, TRIM71, TRIM8, TRIO, TRIP11, TRIP12, TRIQK, TRIT1, TRMT11, TRMT13, TRMT1L, TRMT61B,
TRNAU1AP, TRPC1, TRPC4AP, TRPM4, TRPM7, TRRAP, TSC22D1, TSC22D2, TSHZ1, TSLIG2, TSNARE1, TSNAX-DISC1, TSPAN14, TSPAN7, TSPAN9, TSSK3, TSTD2, TTC1, TTC19, TTC21B, TTC27, TTC28, TTC28-AS1, TTC39B, TTC6,
TTLL4, TTLL5, TTN-AS1, TTYH3, TUB, TUBB, TUBB3, TUFT1, TULP4, TUT4, TVP23C-CDRT4, TXLNGY, TXNDC12, TXNDC15, TXNDC5, TXNRD1, TYW1, U2AF2, UACA, UAP1, UBA1, UBA6, UBA6-DT, UBAC2, UBAP1,
UBAP1L, UBAP2, UBAP2L, UBE2D2, UBE2E1, UBE2E3, UBE2H, UBE2K, UBE2L3, UBE2N, UBE2Q2P1, UBE2W, UBE3A, UBE3C, UBE3D, UBE4A, UBOX5, UBP1, UBQLN1, UBQLN2, UBR2, UBR3, UBR4, UBR5, UBTD2,
UBXN7, UCHL3, UCK2, UCKL1, UCP2, UFL1-AS1, UGCG, UGDH-AS1, UGGT1, UGGT2, UGT2A3, UGT2B7, UHRF2, UICLM, ULK4, UNC13B, UNC50, UNC5CL, UPF2, UQCC1, URGCP, URGCP-MRPS24, URI1, USB1, USF2,
USP10, USP11, USP13, USP14, USP22, USP24, USP25, USP3, USP31, USP32, USP34, USP37, USP40, USP46, USP47, USP48, USP53, USP6NL, USP7, USP9X, USP9Y, UTP4, UTRN, UVRAG, UXS1,
VAC14, VAMP2, VAPA, VARS2, VAV2, VAX2, VBP1, VCF1, VGLL4, VIL1, VKORC1L1, VMP1, VPS13A, VPS13B, VPS13C, VPS13D, VPS33B, VPS37A, VPS50, VPS53, VPS54, VPS72, VSNL1, VTA1, VTI1A,
VWA8, VWCE, WAC, WAC-AS1, WARS2, WARS2-AS1, WASF2, WASH8P, WASHC3, WDFY3, WDR11, WDR12, WDR20, WDR26, WDR27, WDR33, WDR35, WDR44, WDR59, WDR62, WDR70, WDR74, WDR89, WDSUB1, WHRN,
WIPF2, WNK1, WNK2, WNK4, WRN, WWC1, WWC2, WWOX, WWP1, WWTR1, XIAP, XNDC1N, XNDC1N-ZNF705EP-ALG1L9P, XPNPEP1, XPNPEP3, XPO4, XPR1, XRCC1, XRCC5, XRCC6, XRN1, XRN2, XYLB, YAF2, YARS1,
YES1, YJEFN3, YLPM1, YTHDC2, YTHDF2, YTHDF3, YWHAB, YWHAE, YWHAZ, ZBTB20, ZBTB25, ZBTB37, ZBTB38, ZBTB4, ZBTB44, ZC3H13, ZC3H14, ZC3H8, ZC3HAV1, ZC3HC1, ZCCHC3, ZCCHC7, ZDHHC14, ZDHHC20, ZFAND3,
ZFAND6, ZFHX2-AS1, ZFHX3, ZFP64, ZFP91, ZFP91-CNTF, ZFPM1, ZFR, ZFY, ZFYVE16, ZGPAT, ZHX2, ZKSCAN3, ZKSCAN8, ZKSCAN8P1, ZMIZ1, ZMPSTE24, ZMYM1, ZMYM2, ZMYM3, ZMYM4, ZMYND8, ZNF133, ZNF140, ZNF146,
ZNF160, ZNF189, ZNF200, ZNF224, ZNF24, ZNF248, ZNF253, ZNF254, ZNF276, ZNF277, ZNF280C, ZNF280D, ZNF334, ZNF337, ZNF37A, ZNF385B, ZNF407, ZNF43, ZNF432, ZNF444, ZNF445, ZNF460-AS1, ZNF507, ZNF516, ZNF518A,
ZNF529, ZNF544, ZNF561, ZNF564, ZNF566, ZNF56P, ZNF577, ZNF579, ZNF586, ZNF605, ZNF607, ZNF609, ZNF621, ZNF638, ZNF644, ZNF652, ZNF653, ZNF670-ZNF695, ZNF672, ZNF678, ZNF680, ZNF695, ZNF703, ZNF704, ZNF706,
ZNF709, ZNF713, ZNF731P, ZNF767P, ZNF780B, ZNF800, ZNF813, ZNF827, ZNF841, ZNF852, ZNF875, ZNF891, ZNF90, ZNF91, ZNG1B, ZNRF1, ZNRF3, ZRANB3, ZSCAN16, ZSCAN16-AS1, ZSCAN25, ZSCAN26, ZSWIM5, ZSWIM6, ZYG11B,
ZZZ3
